Organism: Homo sapiens
Source: Harmonizome dataset GWASdb SNP-Phenotype Associations
Set type: phenotype
Association: gene-phenotype associations by manual GWAS curation
Measurement: genetic association by data aggregation from genome-wide association and other genetic association studies

Genes (10):
SCN10A SCN5A LRIG1 KLF12 CCDC141 NKAIN2 THEMIS ADH6 HMCN1 FADS1

Gene set: prolonged qrs complex
Increased time for the complex comprised of the Q wave, R wave, and S wave as measured by the electrocardiogram (EKG).. In adults, normal values are 0.06 - 0.10 sec. (Human Phenotype Ontology, HP_0006677)
Link: http://jjwanglab.org/gwasdb/gwasdb2/gwasdb2/go_trait/HP:0006677
